# Peters plus syndrome ORPHA:709

Organism: Homo sapiens
Source: Enrichr library Orphanet Augmented 2021
Set type: genes associated with a disease
Resource: http://www.orphadata.org/

Genes (101):
AASDHPPT, ABCE1, ALKBH8, ANKMY2, ANKRD13C, ARL6, ARMC1, ASNSD1, ATAD1, B3GLCT, BBS10, BBS12, BBS7, BPNT2, BRMS1L, BTBD1, CALU, CANX, CCDC43, CDC23, CENPQ, CFL2, COPS8, CSE1L, CUL2,
DDX1, DESI2, DLAT, DPY19L1, DPY19L4, EFCAB7, EIF2S1, ENOPH1, ETAA1, EXOC5, EXT2, EXTL2, FASTKD2, FIGNL1, GLMN, GLO1, GNPDA2, GOPC, HPF1, HS2ST1, HSF2, HSPA13, IARS1, IARS2, IPO5,
KATNAL1, KIFBP, KPNA3, LANCL1, LRRC40, MOCS2, MRPL19, NEDD1, NUP133, OBI1, PAIP1, PAQR3, PEX3, PGBD1, PIGK, PLRG1, POLR3F, PSMD1, PSMD14, PTPDC1, RAB23, RANBP6, RDH14, SACS, SEC23A,
SLC9A6, SMARCAD1, SMIM13, SOCS5, SPDL1, SPIN1, SRR, STX2, SUCLA2, TAF9B, TBC1D19, TMEM117, TMEM237, TMEM263, TMTC3, TMX3, TNPO1, TRUB1, TSN, UBA2, VBP1, XPOT, YWHAQ, ZFP1, ZFR,
ZNF449
